# GATA2 19941826 CHIPSEQ K562 HUMAN

Organism: Homo sapiens
Source: ChEA3, literature ChIP-seq library
Content: genes bound by the factor in one published ChIP-seq study

Putative targets (1924):
TNR LASP1 CNOT10 PROX1-AS1 LOXL4 MORN3 USP6NL ATG14 LPIN1 TUSC8 CTTNBP2 OR10V1 SLIT3 TFRC GPAT3 CDCA4 RABGEF1 TNFRSF1B FUT2 CNOT4 SDR9C7 FHL2 RIMS3 USP12 C1D
CERKL SCGB1A1 ANO1 MAP1B SLC44A2 TMEM14C FLNC ZNF445 SEC23IP PHLDA1 IMMP2L BSDC1 USF1 RMND5B MARK3 ASIC4 OSBPL5 PRAG1 CCR9 SLC6A9 KCNQ4 HPSE2 PTP4A2 DHX35 SLC12A7
RAB33B SUV39H1 IL18RAP TSPAN8 COMMD7 LAT GCNT2 IQGAP2 PPP1R14D KDM7A RBM18 CIBAR1 MMD TBC1D2 PPARD EPHB4 HDC SLC39A10 B3GALNT2 FOS HPGD HILPDA EPS15 HTT SPPL2C
RRAGC PPP1R15A DNAJC6 PKP1 SLC37A1 AMOTL1 HDDC2 PTK2B CD83 PACSIN2 OR2C1 ITGA9-AS1 CA14 CSPG4 DCHS2 TPPP EEF1A1 MAS1L GRIN3A SMG7-AS1 ELL2 PRKAB1 PCK1 OR9Q1 STK11
ZNF182 FADS2 LRRC4C AP2A1 CS GPR35 ST8SIA6 TMEM114 RNF220 ANKFY1 PIGV CEP162 SMAD3 DAPK3 SYPL1 SNX22 SKIL ZFYVE28 GFI1 EBP RAB4A PLS1 JADE1 HBD NOX3
TJP2 ADAM11 SGK1 TMEM94 ECE1 RXRA SPECC1 DIPK1A ADAMTSL4 PVT1 DRC8 EPB41L1 OXNAD1 NFE2 SPINK4 EHBP1L1 SYNRG MAPRE3 KRCC1 SYNPO2L CCM2 ZNF273 OXA1L TYW1B PTGR2
CPSF1 TNIK SLC39A8 GYPC IPO8 HEPH MYB SND1 FAHD1 PGBD2 SPI1 CPNE2 LIMS1 POFUT2 XPR1 BRD3 PTCH1 CD46 MAP3K8 ASAP1-IT1 RPP25 TNFSF10 PLIN5 PIP4K2A CAPN2
ZSCAN31 DOK5 SIGLEC12 NEK6 APBA2 CD9 LINC01163 ZNF696 SPDEF IMPA2 DEDD2 DNHD1 SH3PXD2A DDR1 CRYBA4 GRK7 YJU2 NFIB DMBX1 FEN1 ATG4D KLF3 TFR2 ARID3A ERCC1
OXTR ASIC3 ALAS2 CXXC5 DNAAF10 OLFM2 CNNM2 RIC3 DHCR24 ARID1A RHOT1 APOB MLLT10 GPN2 SLC20A1 SLC9A1 TYW2 ITGA8 RSAD2 GAD2 ERMAP S100A11 MYT1 NAPEPLD MOCOS
DLG5 SNX27 GOT2 FECH CREB3L1 LMO2 BLVRA PTPN14 SLC14A1 RBM20 HBS1L DMTN ATP6V0E2 RHBDL2 H4C3 ITPRIP FZD1 RABEP2 SNX5 SDC3 PDCD4 UPP2 KCNQ1OT1 MYLIP GABRG3
B3GNT2 CFAP251 AAK1 ADAMTS3 VWA8 FUBP3 IL1R1 USP20 COL9A1 ALDH4A1 RCAN1 GALNT12 SNAI3 HLTF SBF2 ITLN2 UCP3 ZC3HAV1 PCED1B DSTYK RFX1 LACTB DHH ZNF321P LGR5
TAFA2 HDAC6 NFIC STK3 MRPS22 CLDN23 CDC42EP4 ID4 TGM3 LYL1 CDH4 ANGPT1 LINC00484 RAB33A TMEM270 CNKSR1 LYZL1 LRRC2 RNF217 PIKFYVE TMPRSS13 ANKRD46 EDARADD LCA5 PRKCA-AS1
PLLP RAD51AP2 RIOK1 FGD6 PSMC4 KIF26A BBC3 STBD1 FAM178B ARHGAP28 NTRK1 RASSF10 CORO2A PLEKHG6 PTH2R LIMK2 WDR75 ASB3 CPNE9 TSLIG1 MPHOSPH9 SAXO6 NR2F2 TSPAN13 KLC2
SIAE PDRG1 CAP1 COL25A1 EIF2S2 NKAIN1 HMGXB3 HBE1 NHSL3 TFCP2L1 ZMYND8 LBR CMTR1 TUT1 ATM USP9X TENM4 ST3GAL4 ZFP36L1 ACVRL1 YIF1B MAP3K2 AKR1E2 SLCO2B1 HS3ST3A1
PLCG2 ELOVL6 PRIMPOL EPB41L4A-DT NTF3 TRAP1 LAPTM5 STAM NFYB PITX1 ACVR1B OSBPL9 DYDC2 ITGA2B TENT5C CYTL1 ZNF683 OAZ2 MYO1C DCTN2 FRYL ELAPOR1 ABCC1 KSR1 TMOD1
REXO1 ARV1 CACNA2D4 GOLT1A CDCP1 APTX ZNF133 ABTB2 JCAD ZEB2 SESN2 MAGEA8 IKZF1 RAD51B AGAP3 LEPR C2CD4A CA8 DDX41 HEMGN PLXNA1 TMEM120A UCK2 INPP5D DNAJB8
AHI1 IL16 IL36B ADCY10 LHX2 SLC7A8 G6PC2 LINC00593 SMARCA5 ERI3 PDCL3 SRD5A3-AS1 KDM1A TNFAIP3 AKAP4 CMPK2 YPEL4 PRPSAP1 MOSPD1 GRAMD4 TMC5 PICALM UCHL5 XCL2 MLLT1
CDK5RAP1 EGLN3 RPL10A TMEM9 ZFP36 TGFB2 AIMP2 PDCD6IP NEK2 TBL1X MACF1 CFB NOS3 PSMB7 IL18R1 CLIC4 ARHGAP26 COL23A1 VIL1 TUBA1C ARAP3 KIF26B PCSK6 MYL4 DOCK9
FTH1 MN1 POLR3E IFT70A H2AC15 POLR3H ACSL6 BICD1 EPM2AIP1 QPCT MYO3B SP4 RAB3IL1 STIMATE TLCD4 CRISPLD2 HSPA13 BHLHE40-AS1 HCG9 RPS9 EXOC6B PGAP3 CAT CXXC1P1 SLC9A8
MAT1A TSPAN1 DSC3 LIPC FAM110A RREB1 FBXL17 SCMH1 SPTA1 ADGRV1 MYH14 SLC22A13 RHOBTB1 STIM1 IQSEC2 ATP6V0A2 CNNM3 STXBP6 ORAI3 CD52 DNAH9 AHNAK HLX FAM20B SLC40A1
ENG NPHP4 DOK2 RAB20 MRM1 PTMS PPP1R21 TEX41 BCAR3 MID1 FBXW2 GSE1 FGFBP2 KRT10 TANC1 FAM117A H1-0 DPF3 UIMC1 CEP350 SLC25A51 WIPF3 L3MBTL1 TTC39A MTHFR
EPHX2 TMEM87B LEF1 H4C4 GFI1B VILL IL40 ACVR1 RAB32 HPS1 SPTB CA1 ANK1 MAP3K5 DTL QTMAN SNORD56B MAP3K14 LRGUK SKAP1 NPPA DLGAP1-AS1 DLC1 CASK MICALL2
TXNDC5 GP6 CHST12 SCML4 AXIN1 COL27A1 LYZL2 PCDH7 CCSER2 STXBP5 IGF2BP3 CACNA1I GNB1 YWHAQ SLC38A8 UBE2Q2 SPRY1 CUX1 DRC7 SERPINB6 CREM CEP131 CITED4 GLB1 SPRR2A
RORA TIMCCP1 ICAM2 FSTL4 KCNQ1DN TSPAN7 NEK8 VWCE TRIO ZNF184 ICA1 SPTAN1 GDF15 SLC3A2 YWHAZ POU2F1 VPS53 GATA6 PIK3C2A CYP11A1 TMCC1 RHOBTB3 MLXIPL SLC1A4 ALG14
PI16 AMN1 TNFSF18 GPR137 GATA5 EXOSC9 PPP1R14C HHEX CRIP1 MAP1LC3B2 SCAF4 TRPA1 CD34 MAGI1 KIF14 ACTB EHD1 RGS9 OR52A1 CP TSPAN33 KLF1 PTDSS2 TLE3 LARP1
CD59 FABP6 RNF182 IL33R INHA TBC1D5 ZNF474 BST2 RAPGEF2 F11R DSN1 TENM1 PCMT1 KIDINS220 KDM4C HPCAL1 TESC ZNF622 COX4I2 HLF WEE1 KCNH2 PINX1 CPPED1 RNF187
OAZ3 CYP1A1 FHL3 CPQ MEF2C VSTM2L ATG4C ZDHHC7 SH3BGRL3 MAP3K20-AS1 DPF1 ZNF77 SMURF1 LRRC8B DDX23 ATP5IF1 ANTKMT ZBTB38 SPATA9 MCC GAPVD1 ADAM19 CALM2 HNRNPF BNIP3L
RFX2 UBE2V1 ACAT1 HPD DYNLT5 TM6SF1 CREBBP CCL25 OR51B4 DDC TADA3 CCDC26 NAV2 TSN ATF7IP2 SPTBN1 GAS2L1 STRIP2 IL6 QSOX2 SLC25A24 TMEM131L SULT2B1 CLEC16A PLEKHM3
MOB1B DENND4A RHOH TRMT11 ZNF852 CMBL VPS37B PSKH2 RCL1 EXPH5 NIF3L1 NFAM1 SLC22A4 ADIG AGO2 PFKFB4 CACNA1A DUSP6 IMMT ENDOD1 ZFPM1 HERC1 AVEN FBN1 ZNF709
TF PITPNC1 MED13L CD2AP CDC42BPA SORCS1 RGS18 LRRC8D MYNN HDAC11 MAGEF1 TGM1 KIAA1614 XTBD1 KIF3B CRYBG1 HTRA2 ATP2A2 CMAS TAL1 SH3BGRL2 SOX5 TIMM10 EHF FMO9P
ST3GAL1 TTLL7 MFSD1 CHSY1 ORAI2 FYN SELPLG POLM SNX11 UBE2E1 PODXL CDH1 TANK VPS37A GOLIM4 LINGO1 GALNT2 HNMT TOMM20 RHOG TUBB1 SYDE2 CD180 ATP8A2 KIF2A
THRAP3 NME6 ASAH2 CAV2 HMGXB4 PABPC1 CMYA5 IL15RA SLC1A5 TBC1D14 CTIF CEPT1 PLPP7 GPR37L1 PPP2R5A FCRL5 FARS2 HOXC12 EEA1 PTPRJ ZNF366 C20orf203 STRN3 KDM8 IQSEC1
PKM KLF4 TFDP2 DHRS7B FOXO3 CLCA1 TMBIM1 NME7 IFNLR1 ATP7B EMID1 KLHL18 TEX36-AS1 EFNA3 TSPAN18 BCL2L1 TET3 CRISP3 RTN4 HJV PSPH KIF5A CLDN3 MIF4GD ZBTB16
PCSK7 RFK SYNPO SLC43A3 TMEM107 TCP11L2 ABCC4 SCARNA14 EED ZHX2 TXNDC8 CPOX MAD2L1BP LETR1 EDN1 NFIA RAP1GAP PLXNB3 SMKR1 ATG9B RUNDC3A-AS1 TMPPE PTPRH THRB IKBKE
COL18A1 CCDC71L TPM4 MSL3 BPESC1 CLCN3 CEBPE RYR1 BIRC2 IL4 MTMR2 ARRDC2 ZNF148 APC JUP F3 RNF170 RAB42 GLP1R ZBTB17 TMEM164 H2BC8 SLC30A10 RBM15 NSMAF
ID2 ZBTB4 LINC00877 TEC MICAL2 L1CAM CPLX2 AGER C1orf226 ELOVL1 METTL27 CD93 ZNF354B KATNIP HLA-E TRAK2 RAB11FIP1 LINC01132 TAC1 THOC2 C5AR2 SLC7A11 KMT5A TBC1D24 LINC01391
IER5 GATA2 THUMPD1 BCOR MDM4 OR51T1 RILP PDE4DIP PPA1 ZHX3 SEC14L1 PID1 ABCB11 NEK7 SLC36A1 FOXN1 SLC25A25-AS1 P2RY2 SCD RDH10 TRAPPC9 F8A3 CR1L ARFGEF1 MYEOV
TRIM6-TRIM34 AKAP19 SCLY CORO1C RCSD1 ARHGAP12 OSBPL6 SLC5A3 E2F3 GLUL RBM45 FLVCR1 RHOC KCNK1 FOXN3 UBASH3A TUBB6 ROR2 RASGEF1B MRPL35 MTHFD1L PRRG3 NFATC2 NCOA7 TSPAN17
DOT1L PDE8A ALX4 BBS12 ZCCHC7 POC1B SSH1 S100Z MKRN1 MDH1 COL4A5 FGF3 BLVRB FBLN2 ST7 COPS5 CUBN MRTFA TBXAS1 NOCT TAOK3 ALKBH7 APEX2 ACSF3 TARBP1
CALML5 ST6GAL1 SUSD1 OSBPL3 OPN1LW TLK1 PCGF1 CTBP2 IL18BP TRIM67 ASAH1 KMT2B GNPAT PTTG3P TBL2 MAFK ZNF546 GPR42 KAZN SATB2 IRF2BP2 FSCN1 NEBL LASP1NB PPM1H
BEST3 LYZL4 OOSP1 ALDH1A1 AQP8 UROD EZH1 NUDT4 TRAF4 SNAR-F PNPLA8 TMEM14EP VIPR2 SPINT2 ZNF76 CALML3 OPA1 UTRN NIPSNAP1 ANKRD55 MBIP OR13A1 RTTN ADGRF3 WDFY2
TFAP2B GATA1 NFATC1 AQP10 SLC4A1 POLR3B RNF130 SNORD15B CIT WDR20 AP2S1 SOX21 IDH2 PIGC FGD2 SPATA16 SACK1A FPR3 PARVB MTMR12 DAP PHF2 MBOAT7 SCN10A CREB3L2
SAMD4A CAB39 CCND3 SPN TLN1 TNRC18 NUAK1 VWA5A SLC50A1 CERS2 EFHD2 PTPRF MOCS1 IFIT1B GZMM CHD1 ZFP36L2 COPZ1 GSDMC NLK MARK4 SLC45A4 DAPP1 ZMIZ1 SAMM50
SERPINH1 ZDHHC14 MACC1 TXNDC2 SFRP5 CCDC12 FAM76B KEL CYP3A5 ANKRD12 THADA NOX5 VAMP4 TEX14 DHX9 CHRNA9 ERMN HOXB1 RETREG3 GALNT6 IFT122 SOX7 PTTG1IP RERE SAMSN1
CPSF4L PRDM1 HIP1 MRO RAC2 HK1 TBL1XR1 FADS3 GPX7 MCPH1 CMKLR1 NCOA4 TBC1D22B LRP2 GSR DYRK1A SMYD3 NUP43 IL13 HOMEZ THEM4 CFLAR H3-3B ANPEP SERTAD2
FBXO42 GOLGA4 CCNQP1 MID1IP1 FBXO6 ST3GAL2 LAMB1 SETMAR PPIC RNF213 ERC1 RNASET2 ZMAT4 ARHGEF37 THNSL2 UBR5 KIAA0319L ZBED5 SNX8 MAPKAPK2 ZFPM2 GTPBP4 SSR3 FAM171A1 TSHZ2
BATF CRCP CHST11 CTAGE10P CDRT4 SPMIP8 FOXN2 RRP15 MYO1D LSM11 UCA1 FRMD4A TMEM14B MINDY4 TNFRSF1A SCAF11 UBAC1 EVI5 DAB1 CCDC88B CYB561 IGSF3 TRIM58 DCP1A FAM32A
LRP6 IL20 DEFB132 MAD1L1 KLF9 EEIG1 KRT8 FER1L6 POU3F1 MESD TOR1B PDP2 SMAD6 C2CD2 PPP1CB PARD3B GADD45G ELF3 BSG TSKU SCARB1 CLVS1 DOCK8 MRPL37 LINC01333
YWHAH PPCDC NCKAP1 CALD1 IL12RB2 UBN1 LDB1 ATP6V1F MCM3 SPPL2B FICD NPL PIGM GRK6 BCDIN3D ZNF670 HMGCS1 CLCNKB MGAT5 ACOT7 TMCC2 PPP1R9B TRIM56 CRYM CCT5
ZNF823 URB2 CTSLP3 CCT6B GRAP2 KRT19 HAPLN2 DPY19L3 MYO18A VAV2 FNBP1L UQCR10 EPAS1 MNDA NBEAL2 NIPAL2 RANBP3L ACYP2 SH2D4B GABBR2 JUN RBM19 ABHD5 PLCB4 EYA2
TNNI2 OBSCN CEACAM16 TSPAN32 NPPB LGI2 GADD45A HES1 BCL7B PSEN2 WIPF1 HMBOX1 TMEM135 BAHCC1 TMEM219 DLD DEGS1 POLD4 IFNGR2 CTTN CTSB CEP250 CSF1 EPB41 CILP
ELMO1 PHF21A SHANK2 ZNF451 ARL15 CHPT1 SNX30 NSUN6 OR8G2P KLF6 SLC6A19 KLF2 PRDM8 FLT1 BARHL2 C2CD3 HIVEP1 EZR HSPG2 UNC5CL CLPB RHAG NIM1K CYB5A ASIC2
CASS4 MIER3 CDNF CMTM3 PCDH8 HDGF PIM1 SGMS1 CDHR3 AQP9 CABIN1 AGAP1 VPS11 TGM2 CBS ATP8B2 FAM187B TBC1D7 LRFN2 AP1M1 SMAP2 ERRFI1 TNFAIP8 TEAD1 MEX3B
LHFPL2 LHPP ACAD10 PALD1 CCDC91 NUDT3 SLC2A1 TMEM158 CEBPB HTR4 MFN1 GNL1 VRK1 SECTM1 ASIC1 ZNF669 CMIP NSMCE2 STON2 GC KRT2 DYRK3 UBR3 PRR5 CBFA2T3
EXOSC7 FBL TAL2 PRMT3 HDHD3 VAPB IL10 COL26A1 EEIG2 TSPAN5 LINC02897 STOML1 TBX18 HTR1F SYT10 ASB1 PDK1 LPGAT1 PNMT DHRS3 LRRC10 LONRF2 PLEKHA7 BHLHE40 USP34
ATF6 ALAS1 SLC7A5 HMG20B MEIS1 ZNF385B LGALS7 CHST2 LINC01145 MAN2A1 PHKB MYO16 LIMD1 STK31 CYP3A43 UACA CD14 KIAA0513 GPRIN1 ZNF521 KIF19 ARHGEF12 JUNB DAGLB GALNT10
PSAP ETV3 LINC01415 CNOT7 TFAMP1 GNA12 APIP DCAF6 TNIP1 P4HA2 NABP1 ASCC2 SLC32A1 ATP6V0E1 COXFA4 NRF1 RFLNA GRPEL1 CLXN MXI1 MAF LINC01012 OR6B1 EGFL8 INO80C
AHDC1 USP54 HINT1 HK2 INTU CELF3 ADAMTS14 RPL6 ATOSB ITSN1 CYP26B1 ABRAXAS1 MIGA2 LMX1B MTSS1 IGSF10 DAPK1 ACE2 PPFIA4 FSD2 CHST6 TRPS1 GALM TANC2 ADD2
ATP1B3 CDC42EP1 FAM193B SLC25A52 CDYL DGUOK EI24 KNCN EPB42 KYAT1 PDIK1L S1PR1 CXCL2 BCAS1 CAPZA2 CFAP263 PYCR2 KIAA2013 KCTD20 CIBAR2 DNAJB2 ENOX2 MYBL2 TLE6 HEPHL1
ELP6 RBM27 SCARA5 MSS51 ARL8B TOM1L1 ERCC6 ZNF488 UROS INPP4A HPCAL4 TMC6 ABCA7 SLC13A3 MYO1A BDH1 FURIN MFN2 CDT1 KRT3 NSD2 KPNA6 NUP210L SORD AGPAT4
PRKCB SLC35F3 ZNRF1 STIM2 SERINC5 PXN HMX3 GRIP1 CLUL1 SDK2 MAN1A1 ZNF792 MRGPRE RABGAP1L MED12 ANKRD27 TEX2 CYLD PIK3R1 CAVIN2 TKFC SIK3 DNAJC9 PHTF2 LINC00052
CNTNAP1 MAP2K3 RAB11FIP4 CSF2 DUS3L LINC02912 RAPGEF5 SLFN14 YPEL2 RASGRP4 MAN2B1 MYD88 ZNF609 PRKAA1 ACHE UTP3 DNAI2 LTBP1 WDR88 EPHA2 MITF LINC01585 TMEM217 DMXL2 SAGE1
ODF1 BMS1 GMPR SLC45A1 ZNF518B RUNX1T1 DNAJB6 BEX4 TRIM63 LBH ZFAT CLASP1 TMEM255A SSBP3 CNTN5 CD8A RNF139 RANBP9 SLC25A42 ASPRV1 SREBF2 FBXL13 OR2V2 TMEM106B CDKAL1
UBE2O BPGM RAI14 BBOX1 SYNJ2 UBALD2 ATP2B4 OTX2-AS1 CRTC1 OTUD3 ELOVL5 HS3ST4 SLC25A37 KCNG3 SLAMF6 HNRNPL PLAC1 ADORA2B MSL2 TRIM33 CRB2 ATP5MG HNF4A-AS1 ACOT9 DYNC2I1
ITSN2 SLC9A2 ADGRA2 MRPL32 TRIM38 CRTAM TPD52L1 NDST1 NUDT5 ACTBL2 HMCN1 C1GALT1 ADRB2 EFCAB14 H4C5 CTNNBL1 RFT1 RASGRP1 IER2 SP5 SLC22A23 ADAT1 GPR39 SFMBT2 LINC01169
OTUD5 THBS1 ADD1 PDXK ID1 ZNF79 POLR1A SELENOP GJC2 MRPL27 SLC29A1 METTL13 PCIF1 SP3 ADNP ANO10 KIF2C RHBDD1 LYN NRCAM ZNF252P PAF1 DDIT4 MME DUSP10
ABCB10 TUSC3 MYH10 FUT8 GDPD5 PIP5K1B IFFO1 FN1 AVPR2 TMEM174 TRPC3 COX7C IVNS1ABP ERGIC1 DNAJC16 TRIB2 SLC25A4 RUNX1 ZNF23 BZW2 FNTB SPOCD1 CTPS1 NARF MGAT3
AMPD3 MCF2L2 ZNF703 CLN8 KIF13A NXF3 RBM38 IER3 GPI ADIPOR1 HMGN2 SUPT4H1 PLXNA2 CTR9 H4C8 TBX19 SH2B3 SPAG9 MEF2D TES STMN1 LINC00958 LRRC7 ZNF787 PPIF
SULT2A1 JARID2 MFAP3L TNRC6B SNORA77 ITPR1 MTRR WDR74 MPZL3 LRRN2 CDC42SE2 TEX14BP PDZK1IP1 CROCCP3 TRPC4 DGAT1 TAS2R41 ZNF398 PDZD8 B3GNT8 PGLYRP4 WSB1 ROPN1L SAMD9 DYNC2LI1
KDM4B ATP11B ASTN2 UBXN10 BLOC1S4 FKBP8 CDC14A AGFG1 EPN1 ART3 EFHC2 ZNF692 AGPAT3 SH3GLB1 MPPE1 KMT5C E2F2 MAP3K4 FGFR3 STT3B NRIP3 ICAM5 HSD17B12 ADCK1 EDEM1
CDK15 CYRIB PTPRC PARD6B AFF1 TIAM2 CSF3 RLBP1 REM2 NDUFV2 SCAMP1 STX1A ZSCAN32 DCTN6 HMGB2 SEC14L4 HSP90AB2P VPS13D USP48 EN1 S100A7P3 SNORA59A COL1A1 ZNF684 VAV3
NAF1 ELAPOR2 CLK3 PSMD3 MRAP2 FIS1 PISD ABCA6 CDC5L RELN ABHD2 MAT2A MRC2 GP9 HMBS GUCA1B SLC45A3 CLDN14 MYH9 SDC4 MORC3 DNALI1 CCPG1 SERP2 LIMD2
PALMD STH CPEB4 ACKR5 DHRS13 ADGRE5 SH3BP5 NQO2 EEF2K PAQR9 PCBD1 TNRC6C NOSTRIN KMT2A HOXB2 ENTPD4 SRP72 FKBPL PIK3AP1 SNORD7 FAM181B SIRAL2 CCRL2 ARHGEF11 GALNT17
ZNF354A AQP1 NT5DC4 CHCHD2 TDH BMP2K ABCC5 POLL MMP2 KLHDC7A SH3GL1 CEACAM18 TRIB1 SLMAP GNA15 GALNT5 WNK4 MTFP1 KCND2 LUC7L2 SIAH2 CCDC125 PTPN7 CCL28 CLDN15
ZNF347 TGFBR1 CSPP1 PPP1R15B CCL26 TMEM161A STK10 FGF5 ATP1A1 SLC35B4 SCG3 COX7A2L ARL4D UBE2H CD82 BTG2 ARHGAP6 LIPA GDF2 HSF5 PRG2 MAN2A2 ADCY7 NNMT GALC
AMFR RAB21 STK17B FOXK2 OTUB1 SSH2 FZR1 GPX1 ABCA9 PTAFR SPIDR CDK3 FIGNL1 LZTFL1 MFSD6 MAML2 RNF10 TMEM120B SRSF4 LTV1 ALDH7A1 DOCK2 PPARGC1B TIMP3 ACTN4
DCLRE1B FOSL2 ARL6IP1 PPOX ARL5A RYBP GNS IYD SLC26A5 ZXDC LINC01187 PIP5K1P1 CDH22 MBOAT1 PRKCQ CNR1 EMILIN2 MAPK13 SIGLEC6 RINL CCDC136 SORBS1 TMEM63B SLC48A1
